# protein binding involved in heterotypic cell-cell adhesion

Organism: Canis lupus familiaris
Source: Gene Ontology annotations
Aspect: molecular function
Evidence codes: IBA biological aspect of ancestor; IEA electronic annotation

Binding to a protein or protein complex contributing to the adhesion of two different types of cells.

Genes annotated directly (2):
- GLDN (gliomedin): enables, IEA
- IZUMO1 (izumo sperm-oocyte fusion 1): enables, IBA; IEA

Identifier: GO:0086080
Parent terms: is a cell-cell adhesion mediator activity
